# glucan metabolic process

Organism: Homo sapiens
Source: Harmonizome dataset GO Biological Process Annotations 2015
Set type: biological process

The chemical reactions and pathways involving glucans, polysaccharides consisting only of glucose residues. (Gene Ontology, GO_0044042)

Genes (53):
- ADRB1 (adrenoceptor beta 1)
- AGL (amylo-alpha-1,6-glucosidase and 4-alpha-glucanotransferase)
- AKT1 (AKT serine/threonine kinase 1)
- AKT2 (AKT serine/threonine kinase 2)
- CPS1 (carbamoyl-phosphate synthase 1)
- G6PC1 (glucose-6-phosphatase catalytic subunit 1)
- GAA (alpha glucosidase)
- GBE1 (1,4-alpha-glucan branching enzyme 1)
- GCK (glucokinase)
- GNMT (glycine N-methyltransferase)
- GSK3A (glycogen synthase kinase 3 alpha)
- GSK3B (glycogen synthase kinase 3 beta)
- GYG1 (glycogenin 1)
- GYG2 (glycogenin 2)
- GYS1 (glycogen synthase 1)
- GYS2 (glycogen synthase 2)
- IL6ST (interleukin 6 cytokine family signal transducer)
- MGAM (maltase-glucoamylase)
- NHLRC1 (NHL repeat containing E3 ubiquitin protein ligase 1)
- NR1D1 (nuclear receptor subfamily 1 group D member 1)
- PCDH12 (protocadherin 12)
- PER2 (period circadian regulator 2)
- PGM1 (phosphoglucomutase 1)
- PGM2 (phosphoglucomutase 2)
- PGM2L1 (phosphoglucomutase 2 like 1)
- PGM5 (phosphoglucomutase 5)
- PHKA1 (phosphorylase kinase regulatory subunit alpha 1)
- PHKA2 (phosphorylase kinase regulatory subunit alpha 2)
- PHKB (phosphorylase kinase regulatory subunit beta)
- PHKG1 (phosphorylase kinase catalytic subunit gamma 1)
- PHKG2 (phosphorylase kinase catalytic subunit gamma 2)
- PPP1CA (protein phosphatase 1 catalytic subunit alpha)
- PPP1CB (protein phosphatase 1 catalytic subunit beta)
- PPP1CC (protein phosphatase 1 catalytic subunit gamma)
- PPP1R1A (protein phosphatase 1 regulatory inhibitor subunit 1A)
- PPP1R2 (protein phosphatase 1 regulatory inhibitor subunit 2)
- PPP1R3A (protein phosphatase 1 regulatory subunit 3A)
- PPP1R3B (protein phosphatase 1 regulatory subunit 3B)
- PPP1R3C (protein phosphatase 1 regulatory subunit 3C)
- PPP1R3D (protein phosphatase 1 regulatory subunit 3D)
- PPP1R3E (protein phosphatase 1 regulatory subunit 3E)
- PRKAG2 (protein kinase AMP-activated non-catalytic subunit gamma 2)
- PRKAG3 (protein kinase AMP-activated non-catalytic subunit gamma 3)
- PYGB (glycogen phosphorylase B)
- PYGL (glycogen phosphorylase L)
- PYGM (glycogen phosphorylase, muscle associated)
- RPS27A (ribosomal protein S27a)
- STK40 (serine/threonine kinase 40)
- TCF7L2 (transcription factor 7 like 2)
- UBA52 (ubiquitin A-52 residue ribosomal protein fusion product 1)
- UBB (ubiquitin B)
- UBC (ubiquitin C)
- UGP2 (UDP-glucose pyrophosphorylase 2)

Link: http://amigo.geneontology.org/amigo/term/GO:0044042
